Organism: Homo sapiens
Source: miEAA, GO Annotations indirect mature

microRNAs (11):
- hsa-miR-7974
- hsa-miR-192-3p
- hsa-miR-627-3p
- hsa-miR-26b-5p
- hsa-miR-758-3p
- hsa-miR-889-5p
- hsa-miR-4687-3p
- hsa-miR-5010-3p
- hsa-miR-335-5p
- hsa-miR-2113
- hsa-miR-129-5p

microRNA set: negative regulation of mesoderm development (GO:2000381)
